GO term: positive regulation of mitotic cell cycle
Species: Mus musculus
Database: Gene Ontology annotations
Description: Any process that activates or increases the rate or extent of progression through the mitotic cell cycle.
Identifier: GO:0045931
Synonyms: positive regulation of mitotic cell cycle progression; positive regulation of progression through mitotic cell cycle; up regulation of progression through mitotic cell cycle; up-regulation of progression through mitotic cell cycle; upregulation of progression through mitotic cell cycle
Parent terms: is a regulation of mitotic cell cycle; is a positive regulation of cell cycle
Regulates: positively regulates mitotic cell cycle
Child terms with annotated genes: positive regulation of mitotic cell cycle, embryonic (2); positive regulation of mitotic cell cycle phase transition (101); positive regulation of mitotic cell cycle DNA replication (1); negative regulation of mitotic DNA damage checkpoint (1)
Aspect: biological process
Evidence codes: IBA biological aspect of ancestor; IDA direct assay; IEA electronic annotation; IGI genetic interaction; IMP mutant phenotype; ISO sequence orthology; ISS sequence or structural similarity

Genes annotated directly (22):
- Hmgb1 (high mobility group box 1): acts upstream of or within, ISO
- Ccdc57 (coiled-coil domain containing 57): involved in, ISS; IBA; ISO
- Pafah1b1 (platelet-activating factor acetylhydrolase, isoform 1b, subunit 1): involved in, ISO; IEA
- Aurka (aurora kinase A): involved in, ISS
- Mdm2 (MDM2 proto-oncogene): involved in, IBA; IEA; ISO
- Nanog (Nanog homeobox): acts upstream of or within, IDA PMID:16259959
- Tunar (Tcl1 upstream neural differentiation associated RNA): acts upstream of or within, IMP PMID:24530304
- Smoc2 (SPARC related modular calcium binding 2): involved in, ISO
- Prkca (protein kinase C, alpha): involved in, ISS; ISO
- Dusp3 (dual specificity phosphatase 3 (vaccinia virus phosphatase VH1-related)): involved in, IBA; ISO
- Stat5b (signal transducer and activator of transcription 5B): acts upstream of or within, IGI with Stat5a (positively regulates mitotic cell cycle) PMID:10072077 | involved in, IEA
- Poldip2 (polymerase (DNA-directed), delta interacting protein 2): acts upstream of or within, IMP PMID:24797518
- Stat5a (signal transducer and activator of transcription 5A): acts upstream of or within, IGI with Stat5b (positively regulates mitotic cell cycle) PMID:10072077 | involved in, IEA
- App (amyloid beta precursor protein): acts upstream of or within, IMP (positively regulates mitotic cell cycle) PMID:15561424
- Shb (src homology 2 domain-containing transforming protein B): acts upstream of or within, IMP PMID:23528453
- Abl1 (Abl proto-oncogene 1, non-receptor tyrosine kinase): acts upstream of or within, IGI with Pdgfb PMID:18827006; IGI with Ptpn11 PMID:18827006
- Fgf10 (fibroblast growth factor 10): acts upstream of or within, IMP (positively regulates mitotic cell cycle) PMID:16956603
- Birc5 (baculoviral IAP repeat-containing 5): involved in, ISS; ISO
- Eif4ebp1 (eukaryotic translation initiation factor 4E binding protein 1): involved in, ISO
- Brca2 (breast cancer 2, early onset): acts upstream of or within, IMP PMID:9660919
- Ptpn11 (protein tyrosine phosphatase, non-receptor type 11): acts upstream of or within, IGI with Abl1 PMID:18827006; IGI with Pdgfb PMID:18827006
- Dynlt3 (dynein light chain Tctex-type 3): involved in, ISO; IEA

Genes annotated directly: involved in, IEA; ISO (12):
Asns, Ccnb1, Cdc25b, Eif4e, Foxa1, Lgmn, Meis2, Rps6kb1, Sphk1, Tal1, Ttl, Usp22

Genes annotated directly: involved in, ISS; IEA; ISO (4):
Hsf1 Nkx3-1 Pkn2 Usp2

Further genes annotated to more specific terms (99):
Mir124a-1 Tert Kcna5 Mad1l1 Kmt2e Akt1 Cdc25c Rcc2 Cdc16 Mepce Fbxo5 Dtl Tmod3 Cul4b Cul3 Vps4b Mta3 Plrg1 Pbx1 Mtbp Lsm10 Lsm11 Anapc11 Rptor Adam17
Eif4g1 Cul4a Ccnd1 Usp44 Sin3a Wnt10b Ska3 Rrm1 Cdk4 Ddr2 Larp7 Cdc20 Lmnb1 Aif1 Hes1 Cdc23 Rad51b Rrm2b Cyp1a1 Pdgfb Anxa1 Cdc25a Mblac1 Ccne1 Rdx
Hspa2 Wee1 Ccne2 Ppp1r10 Egfr Stox1 Plcb1 Ddx3x Ccnd2 Cenpe Pim1 Adamts1 Rab11a Dbf4 Ankrd17 Anapc5 Cpap Sass6 Anapc7 Camk2d Fgfr1 Apex1 Klhl18 Ska1 Neurog1
Plk1 Cdk1 Chek1 Mir124a-3 Mad2l1bp Ube2e2 Nsmce2 Cpsf3 Ube2c Crebbp Rad51c Cdc7 Rb1 Brd4 Anp32b Prap1 Tfdp1 Tgfb1 Rgcc Mir124a-2 Ccnd3 Smarcd3 Rrm2 Stil
